Naja sputatrix: curated Gene Ontology annotations
Source: UniProt-GOA
Evidence codes: EXP inferred from experiment; ISS sequence or structural similarity

metalloendopeptidase inhibitor activity (molecular function, GO:0008191)
- Q5YF89 (Venom nerve growth factor 2): enables, ISS
- Q5YF90 (Venom nerve growth factor 1): enables, ISS

extracellular region (cellular component, GO:0005576)
- Q802B3 (Weak neurotoxin 8): located in, ISS
- P60311 (Cytotoxin KJC3): located in, EXP PMID:9565688
- Q5YF89: located in, ISS
- Q9PSN6 (Neurotoxin 3): located in, EXP PMID:7886703
- O42256 (Weak neurotoxin 6): located in, ISS
- Q5YF90: located in, ISS
- P60772 (Neurotoxin 5): located in, EXP PMID:7886703
- O42257 (Long neurotoxin 7): located in, EXP PMID:14572646
- O73856 (Cytotoxin 4b): located in, EXP PMID:9565688
- O73857 (Cytotoxin 5a): located in, EXP PMID:9565688
- P60302 (Cytotoxin 3): located in, EXP PMID:9565688
